Organism: Homo sapiens
Source: Harmonizome dataset DISEASES Text-mining Gene-Disease Association Evidence Scores
Set type: disease
Association: gene-disease associations from automated text-mining of biomedical literature
Measurement: association by text-mining

Genes (143):
PFAS, ACSS3, RBP1, ADNP, NOX3, GRIN2B, L1CAM, GRIN2A, ACSS1, MSX2, SHH, GAPDH, TTC3, VAX2, ADH1B, ACER3, SGMS2, ADH7, CUX2, RERE, PVALB, ADCY8, IGF1, NOXA1, CSH1,
CSH2, ALDH2, VIP, CASP3, NGF, NOXO1, DGCR2, LHX6, BDNF, CYP2E1, ADH6, GAD1, ADH4, RNF25, DNPH1, PRKACA, GGT1, CELF2, FZD8, FGF2, RXRB, PAF1, ACSS2, VANGL1, LIM2,
EGLN1, VANGL2, ALDOC, NES, MALL, CHAT, BHLHE41, PAX6, EFEMP2, BPIFA1, DYNLL1, NFIC, IRS1, NFIX, ERCC6L, INS, CALB2, FABP7, GPHN, CDH2, RHOA, POLDIP3, CRAT, SOD2, TF,
PLD2, PINX1, GFAP, REST, PSG9, CNP, ADH5, BAX, ADH1A, RCAN1, BAD, CELF1, GLUL, RAPGEF1, EFEMP1, LCT, CALB1, FOS, ADGRV1, HOXA1, PDLIM1, TBX5, EBF1, SLC4A4, CAT,
NANOG, ASPH, OCRL, KCNJ2, FADS2, BCL2, RARB, LARGE1, OR10K1, NPS, AKT1, ALDH1A1, CDC73, SYN1, MAP7, MECP2, MAP2, ALPG, MBP, ALPP, ALPL, SMARCA2, PHYH, OLIG2, SLC1A3,
FGFR1, DRD2, ADCY2, RAC3, DUOX1, CAMK2G, INSR, RAC1, PPARD, PTCH1, FGFR2, CASP2, DUOX2, DNMT3B, ADORA2A, PGF, PENK, ADIPOR2

Set: fetal alcohol syndrome
A fetal alcohol spectrum disorder that results in severe mental and physical defects which can develop in a child when the mother drinks alcohol during pregnancy. The presenting features include craniofacial dysmorphology (microcephaly, smooth philtrum, thin upper lip, small eye openings), pre- and postnatal growth deficiency, and central nervous system dysfunction. (Human Disease Ontology, DOID_0050665)
